Organism: Danio rerio
Source: Alliance of Genome Resources disease annotations
Evidence codes: IEA electronic annotation

Associated genes (1):
- lmnb1 (lamin B1): implicated via orthology, IEA based on LMNB1 (Hsa), Lmnb1 (Mmu)

Disease: typical adult-onset autosomal dominant demyelinating leukodystrophy
An adult onset demyelinating leukodystrophy characterized by autonomic abnormalities, pyramidal and cerebellar dysfunction, and symmetric demyelination of the CNS, presenting in the fourth or fifth decade of life, and that has material basis in a heterozygous tandem genomic duplication on chromosome 5q23 that results in an extra copy of the lamin B1 gene (LMNB1), but also alters regulatory sequences that affect expression of other genes.
Identifier: DOID:0060785
Synonyms: ADLD; adult-onset autosomal dominant demyelinating leukodystrophy; adult-onset autosomal dominant leukodystrophy; adult-onset leukodystrophy; autosomal-dominant or late-onset type Pelizaeus-Merzbacher disease; multiple sclerosis-like disorder
Parent terms: is a autosomal dominant disease; is a adult onset demyelinating leukodystrophy
